# neurodegeneration with brain iron accumulation 5

Organism: Homo sapiens
Source: Alliance of Genome Resources disease annotations
Evidence codes: IAGP association of genotype and phenotype; IEA electronic annotation

A neurodegeneration with brain iron accumulation that has material basis in X-linked dominant inheritance of mutation in the WDR45 gene on chromosome Xp11.23.

Associated genes (3):
- WDR45 (WD repeat domain 45): implicated, IAGP | implicated via orthology, IEA based on Wdr45 (Mmu)
- WIPI1 (WD repeat domain, phosphoinositide interacting 1): implicated via orthology, IEA based on ATG18 (Sce)
- WIPI2 (WD repeat domain, phosphoinositide interacting 2): implicated via orthology, IEA based on ATG18 (Sce)

Identifier: DOID:0110739
Synonyms: BETA-PROPELLER PROTEIN-ASSOCIATED NEURODEGENERATION; BPAN; NBIA5; SENDA; STATIC ENCEPHALOPATHY OF CHILDHOOD WITH NEURODEGENERATION IN ADULTHOOD
Parent terms: is a X-linked dominant disease; is a neurodegeneration with brain iron accumulation
